Organism: Caenorhabditis elegans
Source: WormBase anatomy annotations

Genes expressed here (3):
- fozi-1 (Formin-homology and zinc finger domains protein 1): WBPaper00028855
- hlh-8 (Twist-related protein): WBPaper00003174
- mls-2 (Homeobox protein mls-2): WBPaper00026712

Structure: M.dla
post-embryonic cell of pedigree M.dla
Identifier: WBbt:0007162
Parent terms: is a post-embryonic cell
